Organism: Homo sapiens
Source: miEAA, HMDD precursor

microRNAs (19):
hsa-mir-942, hsa-mir-200a, hsa-mir-214, hsa-mir-144, hsa-mir-30a, hsa-mir-134, hsa-mir-542, hsa-mir-130a, hsa-mir-33a, hsa-mir-454, hsa-mir-145, hsa-mir-221, hsa-mir-34a, hsa-mir-146a, hsa-mir-27b, hsa-mir-17, hsa-mir-193a, hsa-mir-29a, hsa-mir-222

microRNA set: Liver Fibrosis
